Gene list: PMC5108308-cddis2016196x18.xls-Down siRNA OS Vs OS 2752 genes-Unnamed 5
Species: Homo sapiens
Database: Enrichr library Rummagene signatures
Study: PMC5108308
Set type: gene sets mined from supplementary tables of open-access papers
Resource: https://rummagene.com/

Labelled down (1933):
AASDHPPT, ABCA6, ABCA8, ABCB5, ABCC6, ABCC9, ABHD1, ABHD13, ABLIM2, ABRAXAS1, ACE2, ACER3, ACOT7, ACOX2, ACTG2, ACVRL1, ADAM17, ADAM19, ADAMTS17, ADAT1, ADCY3, ADD3, ADGRA1, ADGRA2, ADGRB3,
ADGRG1, ADGRG2, ADGRL4, ADH1A, ADH1B, ADH1C, ADH5, ADM2, ADSL, ADTRP, AFAP1, AFF2, AGMO, AGPAT2, AGPAT3, AGPS, AHNAK, AHR, AIDA, AIF1L, AKAP7, ALDH1A3, ALG10, ALG10B, ALG14,
ALG9, ALK, ALMS1, ALPK1, ALPK2, ALS2, AMBP, AMIGO2, AMTN, ANGPT1, ANK2, ANK3, ANKDD1A, ANKH, ANKRD13A, ANKRD40, ANLN, ANO3, ANO6, ANP32B, ANP32E, AP1AR, AP1S2, APOBEC3B, APOBEC3D,
APOBEC3F, APOBEC3G, APOBEC3H, APOC1, APOC3, APOE, APOL6, APOLD1, APOM, APPL1, ARAF, ARAP2, ARG2, ARHGAP11A, ARHGAP15, ARHGAP25, ARHGAP44, ARHGAP6, ARHGAP9, ARHGEF12, ARHGEF5, ARID5B, ARL13B, ARL2, ARL6IP6,
ARNT2, ARPP19, ARPP21, ARSJ, ARV1, AS3MT, ASAH1, ASAP3, ASF1B, ASNS, ASNSD1, ASPHD2, ASPM, ASPN, ATAD2, ATAD5, ATE1, ATF4, ATG4C, ATL1, ATP11A, ATP6V0E2, ATP6V1D, ATP6V1G3, ATP7A,
ATP8A1, ATP8B3, ATPSCKMT, AUNIP, AURKA, AURKB, AUTS2, AZI2, B3GALT2, B4GALNT1, B4GALT5, BAALC, BACE2, BACH1, BARD1, BATF3, BBIP1, BBOX1, BBS12, BCKDK, BCL2, BCL2L12, BDH1, BDH2, BEND6,
BEND7, BGLAP, BIRC5, BLK, BLM, BLOC1S5, BLTP3A, BLVRB, BMAL2, BMF, BMP4, BNC2, BNIP2, BORA, BORCS7, BPGM, BPI, BRCA1, BRCA2, BRD3, BRD3OS, BRIP1, BRME1, BRS3, BRSK2,
BTF3L4, BUB1, BUB1B, C1D, C1GALT1, C1QL1, C1QL4, C1RL, C5, C6, CA12, CA13, CA5B, CA9, CABCOCO1, CABLES2, CACNA1A, CADM3, CALCRL, CALHM6, CAMK1, CAMK1D, CAMK2D, CAMK2N1, CAMK2N2,
CAMSAP2, CAPG, CARHSP1, CARS1, CATSPER3, CAVIN3, CBR3, CBS, CBX2, CBX5, CC2D2A, CCDC121, CCDC138, CCDC141, CCDC15, CCDC150, CCDC171, CCDC172, CCDC18, CCDC181, CCDC190, CCDC30, CCDC34, CCDC59, CCDC68,
CCDC69, CCDC71L, CCDC74A, CCDC74B, CCDC77, CCDC85A, CCL26, CCL28, CCN2, CCN4, CCN5, CCNA2, CCNB1, CCNB2, CCNB3, CCNE2, CCNF, CCSAP, CCSER2, CD164L2, CD300LD, CD302, CD9, CDC20, CDC25B,
CDC25C, CDC42EP1, CDC42EP4, CDC45, CDC7, CDCA2, CDCA3, CDCA5, CDCA7, CDCA7L, CDCA8, CDH1, CDH12, CDH15, CDK1, CDK14, CDK19, CDK2, CDK4, CDKAL1, CDKN1C, CDKN2C, CDKN2D, CDKN3, CDON,
CDT1, CEBPG, CELSR2, CENPA, CENPE, CENPF, CENPH, CENPI, CENPK, CENPL, CENPM, CENPN, CENPO, CENPP, CENPQ, CENPU, CENPW, CEP128, CEP41, CEP55, CEP57, CEP68, CEP72, CEP78, CERS2,
CFAP119, CFAP20DC, CFAP68, CFAP91, CFAP97, CFD, CFI, CGAS, CGNL1, CHAC1, CHAC2, CHAF1A, CHAF1B, CHCHD4, CHCHD6, CHD5, CHEK1, CHMP2B, CHN1, CHRAC1, CHRDL1, CHRDL2, CHRNA5, CHRNB1, CHTF18,
CIB2, CIB4, CIDEC, CILK1, CIP2A, CISD2, CISH, CIT, CITED4, CIZ1, CKAP2, CKAP2L, CKLF, CKS1B, CKS2, CLCN4, CLDN23, CLDND1, CLEC12B, CLGN, CLIC4, CLSPN, CLXN, CLYBL, CMKLR2,
CMPK1, CMTM3, CMTM6, CMTM8, CNBP, CNKSR3, CNN1, CNP, CNR1, CNRIP1, CNTLN, CNTN5, CNTNAP3, CNTNAP3B, CNTNAP3C, COA3, COL12A1, COL6A3, COL8A1, COL8A2, COLEC12, COMMD1, COMMD10, COMMD2, COMMD7,
COQ10B, COX20, COXFA4L2, CPLANE1, CPLANE2, CPNE2, CPNE9, CPS1, CPSF2, CREB3L4, CREBL2, CRIP1, CRIP3, CRIPT, CRYM, CSF1R, CSRP2, CT47A1, CT47A10, CT47A11, CT47A12, CT47A2, CT47A3, CT47A4, CT47A5,
CT47A6, CT47A7, CT47A8, CT47A9, CT47B1, CT47C1, CTAGE1, CTAGE15, CTAGE4, CTAGE6, CTAGE8, CTAGE9, CTDSPL2, CTH, CTHRC1, CTNNA3, CTNNAL1, CTPS2, CTSC, CTSL, CTSV, CTTNBP2NL, CXCL5, CXCL6, CYB5R4,
CYB5R5, CYCS, CYP4F11, CYP4F12, CYP4F2, CYP4X1, CYREN, CYSTM1, DACH1, DACT1, DAND5, DAPK2, DARS2, DAZAP2, DBF4, DBNDD1, DBNDD2, DBP, DCAF12, DCDC2, DCK, DCLRE1A, DCLRE1B, DCSTAMP, DDAH2,
DDIAS, DDIT3, DDIT4L, DEF6, DEK, DENND2A, DENND5A, DENND5B, DEPDC1, DEPDC1B, DERL1, DESI2, DHFR, DHFR2, DHRS3, DHTKD1, DIAPH3, DIMT1, DISP1, DKK2, DLG3, DLGAP5, DLX4, DMAC2, DMC1,
DMKN, DMTN, DNAAF4, DNAH2, DNAH6, DNAJC22, DNAJC6, DNALI1, DNLZ, DNPH1, DOCK7, DPH6, DPPA2, DPYD, DRC10, DRC12, DSCC1, DSN1, DTD2, DTL, DTNB, DTNBP1, DTYMK, DUSP19, DYDC2,
DYNC2I2, DYNLRB2, DYNLT5, E2F1, E2F2, E2F5, E2F8, ECI1, ECM2, ECT2, EDIL3, EEIG2, EFCAB11, EFNB2, EFNB3, EGR1, EHD4, EHHADH, EID1, EIF4E3, EIF4EBP1, ELANE, ELOVL4, ELOVL7, EMB,
EMC10, EMCN, EME1, EMP1, EMP2, EMP3, ENO2, EPB41L5, EPDR1, EPHA3, EPHB6, EPS8, ERAP1, ERCC6L, ERH, ERI1, ERI2, ERLIN2, ERN2, ESCO2, ESPL1, ESPNL, ESR2, ETS2, ETV1,
EVI2A, EVI2B, EXD2, EXO1, EXOC6, EXOC7, EXOSC5, EXOSC8, EXOSC9, EXTL1, EXTL2, EYA2, EZH2, F2R, F2RL1, FAABTP, FAAP24, FABP3, FABP6, FAM107B, FAM110A, FAM111A, FAM161A, FAM162B, FAM169A,
FAM20A, FAM216B, FAM241A, FAM43B, FAM53C, FAM81A, FAM8A1, FANCA, FANCB, FANCD2, FANCE, FANCF, FANCG, FANCI, FANCL, FANCM, FANK1, FAP, FAR2, FAXC, FBL, FBLIM1, FBLN1, FBLN7, FBXL17,
FBXL2, FBXL5, FBXO17, FBXO36, FBXO43, FBXO5, FCGR2A, FCGR2B, FCGR2C, FCGRT, FCN1, FCN2, FCRL6, FDX1, FDXACB1, FEN1, FEZ2, FGD4, FGF1, FGF13, FGF21, FGFRL1, FGG, FKBP1B, FMO2,
FMO3, FMO4, FMO5, FN3KRP, FOXA1, FOXB2, FOXC1, FOXD1, FOXG1, FOXI1, FOXM1, FOXN3, FOXP1, FPR2, FPR3, FRMD3, FRMD5, FRRS1, FRY, FSTL5, FTL, FUNDC1, FUNDC2, FURIN, FUT8,
FUZ, FYTTD1, FZD1, GABARAPL1, GABARAPL3, GAD2, GALNT16, GALNT4, GAS2L3, GBGT1, GBP1, GBP2, GBP3, GBP5, GCHFR, GCOM1, GDAP1L1, GEN1, GFOD1, GGH, GGT5, GIMAP8, GINS1, GINS2, GINS3,
GINS4, GJC1, GKAP1, GLCE, GLI1, GLO1, GLRA3, GLRX2, GLYCTK, GMDS, GMNN, GNA12, GNAZ, GNG12, GNG2, GNPDA1, GOLM1, GOLT1A, GPC3, GPC6, GPD1L, GPNMB, GPR137B, GPR137C, GPR160,
GPR161, GPR65, GPR85, GPRC5A, GPT2, GRAMD1C, GREM2, GRIA4, GRIP2, GRK6, GRM1, GSC, GSG1, GSKIP, GSPT1, GSR, GSTCD, GSTM1, GSTM4, GSTM5, GTF2A1, GTF2I, GTPBP6, GTSE1, GUCY1A1,
GULP1, GYPC, H1-0, H1-10, H1-3, H1-4, H1-5, H2AC12, H2AC20, H2AC4, H2AC7, H2AC8, H2AX, H2AZ1, H2AZ2, H2BW1, H3-3A, H3-5, H3C13, H3C14, H3C15, H3C2, H4C1, H4C11, H4C12,
H4C13, H4C14, H4C15, H4C16, H4C2, H4C3, H4C4, H4C5, H4C6, H4C8, H4C9, H6PD, HADH, HAPLN1, HASPIN, HAUS1, HAUS2, HAUS4, HAUS5, HAUS8, HAX1, HCFC1R1, HDAC1, HDAC4, HDDC2,
HDGFL3, HEBP2, HELLS, HES6, HESX1, HEY1, HGH1, HHAT, HINT3, HIRIP3, HJURP, HLA-DMA, HLA-DQB1, HLA-DQB2, HLA-DRA, HMGA1, HMGB1, HMGB2, HMGN1, HMGN2, HMGN5, HMMR, HNF4G, HNMT, HNRNPA1,
HNRNPA1L2, HNRNPA1L3, HOGA1, HOPX, HOXA10, HOXA7, HOXB13, HOXB2, HP, HPCA, HPR, HR, HRK, HSBP1, HSBP1L1, HSD11B1, HSD17B11, HSD17B6, HSPA2, HTRA3, HYDIN, HYLS1, IAH1, ICA1L, ICMT,
ICOSLG, ID1, ID3, IDNK, IER5L, IFITM2, IFITM3, IFT38, IFTAP, IGF2, IGFBP2, IGFLR1, IL17D, IL17RD, IL20RB, IL21R, IL36RN, IL6ST, IL7, IMPA1, IMPA2, INCENP, ING3, INHBE, INMT,
INTS7, IQCK, IQGAP3, IRAK2, IRF4, ISG20, ISLR, ISOC1, ITGA10, ITGA4, ITGAX, ITGB1BP1, ITGB3BP, ITGB4, ITGB5, ITGBL1, ITM2C, ITPRIP, ITPRIPL1, JAKMIP2, JAM2, JAM3, JDP2, JPH2, JPH4,
KANK2, KAZALD1, KAZN, KCNB1, KCND2, KCNE3, KCNE4, KCNG1, KCNJ15, KCNJ3, KCNJ8, KCNMB3, KCNN2, KCNS3, KCNT2, KCTD15, KCTD5, KDM4D, KDM4E, KDM4F, KHDC1, KHDC1L, KHDRBS3, KIAA0040, KIAA0232,
KIAA0513, KIAA1191, KIAA1217, KIAA1614, KIF11, KIF14, KIF15, KIF18A, KIF18B, KIF20A, KIF20B, KIF22, KIF23, KIF24, KIF2C, KIF3C, KIF4A, KIF4B, KIF9, KIFC1, KIT, KLF10, KLF15, KLF2, KLF5,
KLHDC7B, KLHL10, KLHL13, KLHL23, KLHL24, KLHL30, KLHL5, KLHL7, KLRC1, KLRC4, KLRD1, KNL1, KNSTRN, KNTC1, KPRP, KRABD5, KRAS, KRCC1, KREMEN1, KRT18, KRT222, KRT7, KRT83, KRT86, KSR2,
KYNU, LAGE3, LAIR1, LAIR2, LAMA2, LAMA4, LAMP2, LAMTOR5, LANCL2, LARP6, LARP7, LBP, LBR, LCA5, LCORL, LDAF1, LDB2, LEPR, LEPROTL1, LETM2, LGALS3, LHPP, LHX2, LILRA5, LIMS2,
LIN28B, LIN9, LIPC, LIPT2, LITAF, LMBR1, LMNB1, LMNB2, LMNTD2, LMO7, LMTK3, LONRF1, LOXL1, LPAR4, LPP, LRFN5, LRP1B, LRR1, LRRC32, LRRC42, LRRC58, LRRC8B, LRRC8C, LRRCC1, LRTOMT,
LSM4, LSM5, LSP1, LSR, LTBP1, LTBP2, LTF, LURAP1, LURAP1L, LYPD6, LYPD6B, LYRM1, LYRM2, LZTS1, MACROH2A2, MAD2L1, MAD2L2, MAFF, MAGI2, MALRD1, MAN1C1, MANEA, MAP1LC3B, MAP1LC3B2, MAP3K13,
MAP3K20, MAPRE2, MAPT, MARCKSL1, MASTL, MAT1A, MATN3, MAZ, MBOAT1, MBP, MCFD2, MCM10, MCM2, MCM3, MCM4, MCM5, MCM6, MCM7, MCM9, MCOLN3, MCTP1, MCTS1, MCUB, MCUR1, MDFIC,
MDK, MEA1, MED22, MED9, MELK, MEOX2, MESD, MESP1, METRN, METTL18, METTL4, MEX3C, MFAP2, MFAP3L, MFAP4, MGP, MIA2, MILR1, MIMS1, MIS18A, MIS18BP1, MITF, MKI67, MKX, MLF1,
MLPH, MMD, MMGT1, MMP11, MMP13, MMP16, MMRN1, MNAT1, MND1, MNS1, MOB3A, MOB4, MORN3, MROH8, MRPL23, MRPL48, MSANTD3-TMEFF1, MSC, MSL3, MSRA, MSRB1, MSRB2, MSRB3, MT1X, MT2A,
MTAP, MTBP, MTFR2, MTHFD1L, MTHFD2, MTMR12, MTMR2, MTPN, MTTP, MUC1, MXD3, MXI1, MYB, MYBL2, MYL6B, MYO15A, MYO5C, MYZAP, MZT1, MZT2A, MZT2B, NAALAD2, NAF1, NALF1, NAXE,
NCAPD2, NCAPG, NCAPG2, NCKAP1L, NCOA1, NCOA7, NDC80, NDST2, NDUFA12, NDUFAF3, NDUFC1, NEBL, NECAB2, NEIL3, NEK2, NEK3, NEMP1, NEMP2, NEURL1B, NFATC1, NFIB, NFYB, NHSL1, NHSL3, NIBAN1,
NID1, NKAIN3, NLGN1, NME4, NME5, NMI, NMU, NOX4, NPAS2, NPFFR1, NPY1R, NPY2R, NR1H3, NR2F1, NR4A2, NRAS, NRGN, NRM, NRROS, NRSN2, NRXN1, NSD2, NSL1, NSMCE1, NSMCE4A,
NTAQ1, NTM, NTNG1, NTNG2, NUBPL, NUCKS1, NUDT15, NUDT17, NUDT3, NUDT6, NUF2, NUP37, NUPR1, NUSAP1, NXPH4, NXT2, OAZ2, ODAD4, ODAM, OGG1, OIP5, OLFM3, OLFML2A, OMD, OPLAH,
OPN3, OPRD1, OR1I1, OR2A4, OR2A7, OR2J1, OR2J2, OR2J3, OR4C11, OR7E24, OR8B8, ORC1, ORC6, OSBPL10, OSMR, OST4, P2RX7, PABPC4L, PACSIN3, PADI1, PAIP1, PAIP2B, PALM2AKAP2, PAPPA2, PAQR4,
PAQR5, PARD6A, PARD6B, PARPBP, PASK, PAWR, PAX6, PBK, PCBD1, PCDH10, PCDH18, PCDH9, PCDHA11, PCDHB4, PCED1B, PCK2, PCLAF, PCLO, PCSK1, PCSK9, PCYT1B, PDCL, PDE1B, PDE4A, PDE4D,
PDGFC, PDGFRB, PDGFRL, PDIK1L, PDLIM3, PDZD2, PECR, PEG10, PELI2, PELI3, PEMT, PENK, PEX19, PF4, PF4V1, PFDN4, PFN4, PGM2L1, PHF19, PHF21B, PHF5A, PHF6, PHGDH, PHOSPHO2, PI16,
PID1, PIGK, PIM1, PIMREG, PIP5K1B, PIR, PKIA, PKIG, PKMYT1, PKN3, PKP3, PLAC9, PLAU, PLCB1, PLCL1, PLEKHA4, PLEKHH2, PLIN2, PLIN4, PLK1, PLK4, PLP2, PLPP3, PLPPR3, PLRG1,
PLS1, PLSCR1, PLSCR4, PLXDC2, PLXND1, PMF1, PMF1-BGLAP, PNMA1, PNMA2, PNMA8A, PNPLA5, POC1A, POC1B, POC1B-GALNT4, POFUT3, POGLUT3, POLA1, POLD3, POLE, POLE2, POLE4, POLQ, POLR2E, POLR2M, POU6F1,
PPDPF, PPIL1, PPL, PPP1R36, PPP3CB, PRADC1, PRC1, PRDM16, PRIM1, PRIM2, PRKAA2, PRKCB, PRKG2, PRMT6, PROC, PROK1, PROS1, PROX1, PRPS2, PRR11, PRR16, PRR29, PRRG4, PRRX2, PRXL2A,
PRXL2B, PSAT1, PSIP1, PSMA7, PSMB6, PSMC3IP, PSPH, PSRC1, PTGER2, PTGES, PTGIS, PTGS1, PTMA, PTN, PTPN14, PTPN9, PTPRN2, PTTG1, PTTG2, PTTG3P, PTX3, PXK, PXMP2, RAB15, RAB23,
RAB27B, RAB32, RAB33A, RAB36, RAB37, RAB39B, RAB3D, RAB6B, RABEP1, RACGAP1, RAD1, RAD18, RAD51, RAD51AP1, RAD51D, RAD54B, RAD54L, RADX, RAG2, RALGPS2, RANBP3L, RAP2A, RAPGEF5, RARRES1, RASGRP2,
RASL10B, RASSF2, RASSF9, RBBP8, RBBP9, RBL1, RBM38, RBM44, RBP1, RBP4, RBPJ, RCAN3, RCC1L, RDH5, RDM1, RECQL4, RELN, REPS2, RETREG1, RFC2, RFC3, RFC4, RFC5, RFESD, RFLNB,
RFPL1, RFPL2, RFPL3, RFPL4A, RFPL4AL1, RFX5, RFX8, RGMA, RGS14, RGS18, RGS21, RGS5, RHEBL1, RHNO1, RHOBTB2, RHOBTB3, RHOQ, RHOU, RIBC1, RIBC2, RIMKLB, RIMS1, RIMS3, RIPOR2, RIPOR3,
RMI2, RNASE2, RNASE3, RNASE4, RNASE6, RNASEH2A, RNASEH2B, RNASET2, RNF125, RNF182, RNFT2, RNLS, RORC, RPA3, RPH3AL, RPL39L, RPN2, RPS6KA2, RPS6KA3, RPS6KA6, RRAGC, RRM2, RSPO3, RTKN2, RTN4RL1,
RUNX1T1, RWDD4, RXFP1, RXRG, S100A1, S100A3, S100A4, S100A6, SACK1D, SAE1, SALL2, SAMD12, SAMD15, SAMD5, SAMHD1, SANBR, SAPCD2, SARDH, SASS6, SAXO6, SAYSD1, SCAI, SCARA3, SCARA5, SCCPDH,
SCN1B, SCN2B, SCN9A, SCRN1, SDC2, SDCBP, SDHAF3, SDR42E1, SEC22C, SEC62, SECTM1, SELENBP1, SELENOP, SELL, SENP1, SEPHS1, SERAC1, SERBP1, SERHL, SERHL2, SERPINA3, SERPINB8, SERPINE2, SERPINF1, SERPING1,
SERTAD4, SFR1, SFRP1, SFTPB, SGO1, SGO2, SH3BGRL2, SH3D19, SH3GL1, SHCBP1, SHISA5, SHISAL1, SHLD1, SHMT1, SHMT2, SIRT1, SKA1, SKA2, SKA3, SKI, SLA, SLAMF7, SLC12A8, SLC14A1, SLC16A12,
SLC16A4, SLC16A5, SLC1A4, SLC23A2, SLC24A3, SLC25A10, SLC25A23, SLC26A4, SLC27A5, SLC2A8, SLC30A2, SLC30A5, SLC35A5, SLC35D2, SLC35G1, SLC37A3, SLC39A10, SLC39A4, SLC3A2, SLC44A3, SLC66A3, SLC6A9, SLC7A11, SLC7A14, SLC7A5,
SLC8A1, SLC9D1, SLCO1B1, SLCO1B3, SLCO1B7, SLCO4A1, SLITRK3, SLITRK4, SLITRK6, SLX1A, SLX1B, SMAD6, SMC1A, SMC2, SMC4, SMIM10L1, SMIM13, SMIM14, SMIM19, SMIM29, SMIM30, SMIM45, SMIM5, SMOX, SNAPC1,
SNAPC2, SNAPIN, SNED1, SNN, SNTA1, SNTB1, SNX16, SNX6, SOCS3, SOCS6, SORBS2, SORT1, SOX4, SPA17, SPACA9, SPAG1, SPAG16, SPAG5, SPARCL1, SPATA21, SPATA4, SPATA6, SPATS1, SPC24, SPC25,
SPDL1, SPECC1, SPHK1, SPIN4, SPINK2, SPON1, SPON2, SPPL2C, SPRED1, SPRING1, SPRY1, SPTA1, SPTBN1, SPTLC3, SPX, SRBD1, SRR, SRRM3, SRXN1, SSPN, SSX2IP, ST3GAL6, ST6GALNAC2, ST6GALNAC3, ST8SIA4,
STAC2, STAMBPL1, STARD3NL, STAT5A, STAU2, STIL, STK17B, STK31, STK32C, STK33, STK38L, STMN1, STMP1, STN1, STRA6, STRADB, STRBP, STX18, STX2, STX7, STXBP4, SUB1, SULF1, SUMO3, SUSD2,
SUSD5, SUV39H1, SUV39H2, SV2B, SVBP, SVIP, SYCE3, SYNE2, SYNE3, SYPL1, SYT1, SYT7, SYTL4, TACC3, TACO1, TADA3, TAF9B, TAGLN, TAGLN2, TAGLN3, TAMALIN, TANK, TASOR, TAX1BP3, TBCB,
TBL1XR1, TBPL1, TCEA1, TCEA2, TCF19, TCF7L1, TCN2, TDRKH, TEAD2, TEDC1, TEDC2, TEF, TEK, TENT5B, TET1, TEX30, TFAM, TFAP2D, TFB1M, TFDP1, TFDP3, TFPI, TGFB1I1, TGIF1, THBS4,
THSD7A, TICRR, TIMELESS, TIMP3, TIMP4, TIPIN, TK1, TK2, TLCD4, TLE2, TLE6, TLK2, TLR1, TLX2, TM4SF1, TMC4, TMC5, TMED10, TMED2, TMED8, TMEFF1, TMEM106C, TMEM116, TMEM130, TMEM141,
TMEM147, TMEM160, TMEM170B, TMEM171, TMEM18, TMEM182, TMEM200B, TMEM231, TMEM233, TMEM237, TMEM26, TMEM268, TMEM37, TMEM54, TMEM79, TMEM98, TMPO, TMSB15A, TMTC2, TNFAIP6, TNFRSF10A, TNFRSF10B, TNFRSF10C, TNFRSF10D, TNFRSF19,
TNFSF12, TNFSF12-TNFSF13, TNIP2, TNNT1, TNPO3, TOM1L1, TOMT, TOP2A, TOR4A, TOX, TP53I11, TPD52L1, TPGS2, TPM1, TPX2, TRABD2B, TRAIP, TRAPPC2L, TRARG1, TRDMT1, TRIB3, TRIM47, TRIM59, TRIM63, TRIML2,
TRIP13, TRMT5, TROAP, TSEN15, TSPAN6, TSPOAP1, TTC28, TTK, TTL, TTLL6, TUBB2B, TWIST1, TWSG1, TXLNB, TXNDC16, TYMS, TYRO3, UBASH3B, UBE2C, UBE2E3, UBE2I, UBE2S, UBE2T, UBR7, UBTD2,
UBXN2A, UBXN2B, UHRF1, ULBP1, ULBP2, ULBP3, ULK2, UMAD1, UNC5B, UPP1, UQCC2, UQCRH, UQCRHL, USP1, USP13, USP22, USP3, USP46, USP54, VAT1, VCAM1, VEGFA, VEGFB, VEGFC, VIT,
VLDLR, VMA21, VRK1, VSIR, VWA5A, VWA5B2, VWDE, WARS1, WASHC3, WDFY1, WDHD1, WDR31, WDR4, WDR62, WDR76, WDR86, WIPF1, WTIP, WWC2, WWOX, XKR5, XRCC3, XRCC4, XTBD1, XYLT1,
YAE1, YEATS4, YJU2, YPEL1, YWHAH, YWHAQ, ZBED3, ZBTB3, ZBTB42, ZC2HC1A, ZC3H6, ZC4H2, ZCCHC24, ZDHHC12, ZDHHC2, ZDHHC23, ZFAND2A, ZFP1, ZFP2, ZFPM2, ZFYVE21, ZG16B, ZGRF1, ZNF117, ZNF136,
ZNF180, ZNF184, ZNF22, ZNF362, ZNF367, ZNF420, ZNF423, ZNF426, ZNF428, ZNF490, ZNF511, ZNF541, ZNF557, ZNF558, ZNF595, ZNF618, ZNF639, ZNF641, ZNF664, ZNF706, ZNF708, ZNF716, ZNF718, ZNF726, ZNF728,
ZNF732, ZNF879, ZNF90, ZPLD1, ZSWIM5, ZWILCH, ZWINT, ZZZ3
